# protein serine/threonine kinase activity (GO:0004674)

Organism: Rattus norvegicus
Source: miEAA, GO Annotations indirect mature

microRNAs (23):
- rno-miR-130a-3p
- rno-miR-133a-5p
- rno-miR-134-5p
- rno-miR-143-3p
- rno-miR-145-5p
- rno-miR-146a-5p
- rno-miR-187-3p
- rno-miR-199a-5p
- rno-miR-200a-3p
- rno-miR-24-3p
- rno-miR-27a-3p
- rno-miR-290
- rno-miR-30a-5p
- rno-miR-30b-5p
- rno-miR-30c-5p
- rno-miR-30e-5p
- rno-miR-338-3p
- rno-miR-350
- rno-miR-375-3p
- rno-miR-382-5p
- rno-miR-494-3p
- rno-miR-542-3p
- rno-miR-99a-5p
